# anterior neural plate formation

Organism: Xenopus laevis
Source: Gene Ontology annotations
Aspect: biological process
Evidence codes: IDA direct assay

The formation of anterior end of the flat, thickened layer of ectodermal cells known as the neural plate.

Genes annotated directly (1):
- pak3.L (p21 protein (Cdc42/Rac)-activated kinase 3 L homeolog): acts upstream of or within, IDA PMID:12456650

Identifier: GO:0090017
Parent terms: is a anatomical structure formation involved in morphogenesis; part of neural plate formation
